Disease: Hyperammonemia due to N-acetylglutamate synthase deficiency
Species: Homo sapiens
Database: Orphanet rare diseases and associated genes
Description: A rare disorder of urea cycle metabolism causing a deficit of ammonia detoxification and arginine synthesis, and characterized by hyperammonemia of variable severity. Manifestations range from neonatal presentation of poor feeding, vomiting, lethargy, tachypnea, convulsions and coma to adult-onset headaches, hazy gastrointestinal symptoms, seizures, behavioral/psychiatric problems, confusion and lethargy.
Identifier: ORPHA:927
Parent terms: is a Disorder of urea cycle metabolism and ammonia detoxification; is a Neurometabolic disease; is a Rare syndromic intellectual disability without multiple congenital anomalies/dysmorphic syndrome

Associated genes (1):
- NAGS (N-acetylglutamate synthase): disease-causing germline mutation(s), PMID:20301316
